GO term: cytosolic ribosome hibernation
Species: Danio rerio
Database: Gene Ontology annotations
Description: A cellular process that results in the silencing of ribosomes in quiescent cells. Quiescence takes place when cells encounter unfavorable conditions and cease to grow in bacteria and yeast. It also takes place in some specialized cells in higher eukaryotes, such as eggs. Ribosomes in a hibernation state are kept silent via association with proteins with inhibitory and protective functions.
Identifier: GO:0141014
Synonyms: ribosome hibernation
Parent terms: is a negative regulation of cytoplasmic translation
Aspect: biological process
Evidence codes: IBA biological aspect of ancestor; IDA direct assay

Genes annotated directly (3):
- dap (death associated protein): involved in, IDA PMID:36653451; IBA
- dapl1b.1 (death associated protein like 1b, tendem duplicate 1): involved in, IDA PMID:36653451; IBA
- zgc:103482 (zgc:103482): involved in, IDA PMID:36653451
